autosomal recessive osteopetrosis 4
Mus musculus, Rat Genome Database disease ontology annotations

An osteopetrosis characterized by autosomal recessive inheritance that has material basis in homozygous or compound heterozygous mutation in the CLCN7 gene on chromosome 16p13.

Identifier: DOID:0110944
Synonyms: infantile malignant osteopetrosis 2; OPTB4
Parent terms: is a autosomal recessive disease; is a osteopetrosis
Evidence codes: IAGP association of genotype and phenotype; ISO sequence orthology

Genes annotated directly (2):
- Clcn7 (chloride channel, voltage-sensitive 7): IAGP from MouseDO; ISO from CTD; ISO from OMIM; 1 more
- Ssu72 (Ssu72 RNA polymerase II CTD phosphatase homolog (yeast)): ISO from ClinVar PMID:25741868
